Compounds and their targets, Probes & Drugs
Organism: Homo sapiens

PD217834: FTL (biochemical pActivity 4.95); PGR (cellular pActivity 5.35)
PD227609: FTL (biochemical pActivity 4.95); POLB (biochemical pActivity 5.2)
WAY-336715: FTL (biochemical pActivity 4.95); TP53 (biochemical pActivity 4.6); LMNA (biochemical pActivity 4.45)
WAY-299920: FTL (biochemical pActivity 5.0); ALDH1A1 (biochemical pActivity 4.75)
BETAMETHASONE DIPROPIONATE: FTL (biochemical pActivity 5.0); MAPT (biochemical pActivity 4.45)
PD225997: FTL (biochemical pActivity 5.0); MAPT (biochemical pActivity 4.55)
PD228211: FTL (biochemical pActivity 5.0); MAPT (biochemical pActivity 7.6); GAA (biochemical pActivity 4.95)
PD227990: FTL (biochemical pActivity 5.0); POLB (biochemical pActivity 4.62); MAPT (biochemical pActivity 4.9)
PD233557: FTL (biochemical pActivity 5.0); POLB (biochemical pActivity 5.45)
PD226702: FTL (biochemical pActivity 5.0); TP53 (biochemical pActivity 4.58); MAPT (biochemical pActivity 4.45)
PD228513: FTL (biochemical pActivity 5.0); TP53 (biochemical pActivity 4.8); MAPT (biochemical pActivity 5.55)
WAY-238287: FTL (biochemical pActivity 5.05)
PD231782: FTL (biochemical pActivity 5.05)
PD232971: FTL (biochemical pActivity 5.05)
PD233675: FTL (biochemical pActivity 5.05)
PD230814: FTL (biochemical pActivity 5.05); THRB (biochemical pActivity 5.5); TP53 (biochemical pActivity 4.9)
WAY-605150: FTL (biochemical pActivity 5.1)
PD227876: FTL (biochemical pActivity 5.1)
PD229831: FTL (biochemical pActivity 5.1)
PD233395: FTL (biochemical pActivity 5.1)
PD229039: FTL (biochemical pActivity 5.1); ATG4B (biochemical pActivity 4.84); PLA2G1B (biochemical pActivity 5.12)
WAY-381509: FTL (biochemical pActivity 5.1); GAA (biochemical pActivity 6.75); TDP1 (biochemical pActivity 4.85)
PD232891: FTL (biochemical pActivity 5.1); MAPT (biochemical pActivity 4.55)
PD231767: FTL (biochemical pActivity 5.1); MAPT (biochemical pActivity 4.65)
PD230829: FTL (biochemical pActivity 5.1); MAPT (biochemical pActivity 4.9)
WAY-629434: FTL (biochemical pActivity 5.1); RORC (biochemical pActivity 4.65)
PD226040: FTL (biochemical pActivity 5.15)
PD228254: FTL (biochemical pActivity 5.15)
PD233260: FTL (biochemical pActivity 5.15)
PD229352: FTL (biochemical pActivity 5.15); LMNA (biochemical pActivity 7.85); MAPT (biochemical pActivity 4.75)
PD226308: FTL (biochemical pActivity 5.2)
PD230429: FTL (biochemical pActivity 5.2)
PD227245: FTL (biochemical pActivity 5.2); AMPC (biochemical pActivity 6.2)
PD227051: FTL (biochemical pActivity 5.2); MAPT (biochemical pActivity 4.95)
WAY-335140: FTL (biochemical pActivity 5.2); MAPT (biochemical pActivity 5.38)
PD229939: FTL (biochemical pActivity 5.2); MAPT (biochemical pActivity 5.7)
PD229695: FTL (biochemical pActivity 5.2); MAPT (biochemical pActivity 6.85)
PD233768: FTL (biochemical pActivity 5.2); RXFP1 (biochemical pActivity 4.6)
PD229360: FTL (biochemical pActivity 5.25)
PD233041: FTL (biochemical pActivity 5.25)
